Organism: Homo sapiens
Source: Gene Ontology annotations
Aspect: biological process
Evidence codes: IBA biological aspect of ancestor; IDA direct assay; IEA electronic annotation; IMP mutant phenotype; ISS sequence or structural similarity

Genes annotated directly (5):
- CIDEA (cell death inducing DFFA like effector a): involved in, IDA PMID:19843876; IBA; IEA
- CIDEB (cell death inducing DFFA like effector b): involved in, IMP PMID:35939579; IBA; IEA
- CIDEC (cell death inducing DFFA like effector c): involved in, IDA PMID:23399566; IDA PMID:30361435; IBA; IEA
- LDAH: acts upstream of positive effect, IDA (happens during cellular response to oleic acid) PMID:28578400 | involved in, ISS; IEA
- PNPLA2 (patatin like domain 2, triacylglycerol lipase): acts upstream of negative effect, IDA PMID:28578400

GO term: lipid droplet fusion
The process by which a single lipid droplet is created from the fusion of two or more lipid droplets.
Identifier: GO:0160077
Parent terms: is a lipid droplet organization; is a organelle fusion
